Transcription factor: Gata3 (GATA binding protein 3) (part 4 of 4)
Species: Mus musculus
Database: UniBind robust binding sites
Method: ChIP-seq peaks with a well-placed motif match, within 1000 bases of a transcription start site; from most of the collection's experiments

Genes with a site, most supported first, continued:
Cript Ttc7 4833418N02Rik ENSMUSG00000117486 Msh2 Ppp1r21 ENSMUSG00000098740 Gm9410 Gm1976 Lyzl1 Gm26865 Gm34804 Kif5b ENSMUSG00000117519 ENSMUSG00000117359 Rab18 Mpp7 Gm19052 Gm50033 Abhd3 4930563E18Rik Riok3 ENSMUSG00000099663 Gm5240 Chst9
Dsg2 Rnf125 Garem1 Dtna Mapre2 Tpgs2 AW554918 Sap130 Iws1 Camk4 ENSMUSG00000097710 Stard4 Kdm3b Egr1 Sil1 Gm50149 ENSMUSG00000062742 Smim33 Ube2d2a Psd2 Pfdn1 Sra1 Pcdhb3 Pcdhb14 Pcdhb16
Taf7 Diaph1 Arap3 Fgf1 Arhgap26 Yipf5 Kctd16 ENSMUSG00000117674 Gm31019 Dcp2 Mcc Ythdc2 Trim36 ENSMUSG00000046487 Fem1c Tmed7 Eif1a G630055G22Rik ENSMUSG00000086600 Csnk1g3 Gm50361 Gramd2b ENSMUSG00000086607 2210409D07Rik Gm19519
ENSMUSG00000085977 Gm4841 ENSMUSG00000073554 Rps14 ENSMUSG00000080779 Tcof1 Fbxo38 Spink10 Napg Gm50368 ENSMUSG00000118163 Gm50161 Gnal Gm50167 Tubb6 ENSMUSG00000088166 ENSMUSG00000117932 Mex3c BC031181 Gm50313 Ier3ip1 ENSMUSG00000117732 Hdhd2 Haus1 ENSMUSG00000087838
Naa12 Txnl4a Slc66a2 Nfatc1 Gm47272 Gm26012 Zfp236 Gm10524 ENSMUSG00000117888 ENSMUSG00000117842 Zfp516 Cyb5a Gm50386 Rttn Mir6359 ENSMUSG00000109923 Gm50432 Gm2106 Mrpl21 Ighmbp2 Cpt1a Tesmin Gal Chka ENSMUSG00000082848
Aldh3b1 Ndufv1 Cdk2ap2 Coro1b ENSMUSG00000097233 Pold4 Syt12 Gm50372 Rbm4b Rbm4 Ccs Ccdc87 B4gat1 Gm50388 Cnih2 Cst6 Fosl1 Fibp Ap5b1 Frmd8 Dpf2 Gm42067 Cdc42ep2 Znhit2 Gm28374
Ppp2r5b Atg2a Men1 Prdx5 Trmt112 Catsperz Fermt3 Otub1 Spindoc ENSMUSG00000099923 Gm18842 Rtn3 ENSMUSG00000081596 Polr2g Bscl2 Snora57 1810009A15Rik Mir5136 Gm49416 Ints5 Ganab B3gat3 Gm50324 Gm50345 Rab3il1
Fads1 Fen1 Tmem258 Myrf Tmem138 Cyb561a3 ENSMUSG00000101264 AW112010 Ms4a20 Ms4a7 Gm22272 Glyat Gm15962 ENSMUSG00000091014 Or5b117 Or10q12 Tle4 Gm37997 Mir496b Gm50276 Carnmt1 Gm22684 C730002L08Rik ENSMUSG00000096796 Gm50308
Pip5k1bos Zng1 Slc1a1 Cdc37l1 Rln1 Plgrkt Pdcd1lg2 Ric1 Ermp1 Brd10 Ranbp6 Trpd52l3 Sgms1 Sgms1os1 Rnls Ch25h Gm26902 Lipa Ifit3b ENSMUSG00000118260 ENSMUSG00000098742 Pank1 Kif20b Kif11 1700122C19Rik
Exoc6 Cep55 Plce1 Tbc1d12 ENSMUSG00000114796 Tctn3 Tll2 Pik3ap1 Arhgap19 Frat2 Pi4k2a Slc25a28 BC037704 Pkd2l1 Sec31b Ndufb8 Kazald1 Gm29594 Dpcd Ldb1 Gm50306 Elovl3 Nfkb2 Cyp17a1 Borcs7
As3mt Cnnm2 Pdcd11 Atp5mk Mir6995 Sfr1 Cfap43 Cfap58 AA387883 Shoc2 Bbip1 ENSMUSG00000118099 Tcf7l2 Casp7 Fhip2a B230217O12Rik ENSMUSG00000117871 Slc18a2 Gm29261 Emx2os Rab11fip2 Prlhr ENSMUSG00000117790 Dennd10 Sfxn4
Acbd7 Gm37525 Suv39h2 Cdnf Msantd7 Hspa14 Gm2639 Gm36988 Nudt5 Cdc123 Gata3un ENSMUSG00000075534 Atp5f1c Kin Gm13261 Prkcq Gm13291 ENSMUSG00000103321 Gm37881 St8sia6 Skida1 Mllt10 Mir7655 ENSMUSG00000092814 Spag6
4930447M23Rik 4921504E06Rik Etl4 Apbb1ip ENSMUSG00000082307 Zmynd19 Dph7 Pnpla7 Mrpl41 Entpd8 Noxa1 Gm53031 Nrarp Tor4a Nelfb Cysrt1 ENSMUSG00000083043 Gm13432 Edf1 Ajm1 Nacc2 Dnlz Inpp5e Egfl7 Gm20532
Agpat2 Adamts13 Sardh Brd3 Gm25541 Gm13421 Ak8 Spaca9 Mir3088 Med27 Rapgef1 Coq4 Trub2 Cercam Dync2i2 Set Spout1 Kyat1 Phyhd1 Sh3glb2 Dolpp1 ENSMUSG00000084143 Exosc2 Qrfp Eeig1
St6galnac6 Cdk9 Mir2861 Mir3960 ENSMUSG00000085397 Niban2 Gm13523 Ralgps1 ENSMUSG00000081244 Pbx3 Mapkap1 Cntrl ENSMUSG00000084768 Gsn Gltd3 Dab2ip 9030204H09Rik ENSMUSG00000098312 ENSMUSG00000087187 Rabgap1 Zbtb26 Zbtb6 Dennd1a Gm25081 ENSMUSG00000085201
Nr6a1 Olfml2a ENSMUSG00000081839 ENSMUSG00000077351 ENSMUSG00000105844 Qtman Orc4 Mbd5 Epc2 Rif1 Nr4a2 Gpd2 ENSMUSG00000054181 ENSMUSG00000053472 ENSMUSG00000091922 Marchf7 Rbms1 Gm13582 Tank ENSMUSG00000087794 Dpp4 Gm13565 Gm13564 Gm52982 Scn1a
ENSMUSG00000085386 Scn7a Cers6 Gm37159 Gm37747 Nostrin Spc25 Fastkd1 Klhl23 Ubr3 Myo3b Gm13631 Erich2 Erich2os Tlk1 Cybrd1 Metap1d Dlx2 Sp3 Gm13665 Gm13664 Ola1 Chn1 Atp5mc3 4930441J16Rik
Hoxd11 Hoxd1 Mtx2 ENSMUSG00000086813 Ift70b Rbm45 Cwc22 Gm14463 Ube2e3 Itga4 Frzb Nckap1 Ctnnd1 Zdhhc5 Or4p22 Or4ac1-ps1 Or4c102 Or4s2b Or4c124 Or4c10 Or4c12 ENSMUSG00000082574 ENSMUSG00000085471 Madd Nr1h3
Acp2 ENSMUSG00000086206 Arfgap2 ENSMUSG00000081248 Ckap5 Harbi1 Atg13 Mir6999 Dgkz Phf21a Pex16 Cry2 4631405J19Rik Trp53i11 ENSMUSG00000089073 Ttc17 2810002D19Rik Trim44 ENSMUSG00000058281 Gm13873 Abtb2 ENSMUSG00000083495 Gm24644 A930018P22Rik D430041D05Rik
Gm13870 BB218582 Bdnf Gm45346 Ccdc34 Muc15 Katnbl1 Emc7 Aven Scg5 Cdin1 Gm13977 Spred1 Fam98b Gm36979 Bmf Disp2 Ccdc32 Rad51 Ppp1r14d Vps18 Ino80 Chp1 Exd1 Nusap1
Oip5 ENSMUSG00000081416 Rtf1 Tyro3 Mga Vps39 Tmem87a Ganc Trp53bp1 Gm14978 Ckmt1 Mfap1b ENSMUSG00000081967 Golm2 Gm14019 B2m 4930517E11Rik Atp8b4 Slc27a2 Stard7 ENSMUSG00000103957 Dusp2 Mrps5 Zfp661 Mtln
ENSMUSG00000093203 Tmem87b Stk35 Idh3b Ebf4 1700020A23Rik Tmem239 ENSMUSG00000100963 Lzts3 ENSMUSG00000084694 Adissp ENSMUSG00000087405 ENSMUSG00000086831 Slc23a2 Gm14051 Tmem230 Gpcpd1 Gm22245 Chgb ENSMUSG00000085709 Tasp1 Snrpb2 Slc24a3 Gm11759 Crnkl1
Cfap61 Xrn2 Cd93 Gzf1 Zfp1004 3300002I08Rik Zfp345 Ninl Sdcbp2 Tcf15 Csnk2a1 Tbc1d20 Bcl2l1 Tm9sf4 ENSMUSG00000082283 Nol4l Commd7 Dnmt3b ENSMUSG00000079000 Dnmt3c Efcab8 Gm14215 Ahcy ENSMUSG00000109877 Itch
Dynlrb1 Ncoa6 Ggt7 Gss ENSMUSG00000085010 Eif6 Gm16098 Cpne1 Rbm12 Gm28036 Nfs1 Romo1 Tgif2 5730471H19Rik Rab5if 5430405H02Rik ENSMUSG00000084113 Rbl1 Manbal ENSMUSG00000081800 Ppp1r16b ENSMUSG00000087147 Srsf6 Oser1 ENSMUSG00000099632
Fitm2 ENSMUSG00000053353 ENSMUSG00000087129 Wfdc12 Rbpjl Dbndd2 Pigt Wfdc10 Wfdc9 Wfdc11 Dnttip1 Wfdc3 Zswim1 Pcif1 Slc35h1 Ncoa3 Gm11464 ENSMUSG00000093063 Gm23201 ENSMUSG00000077698 ENSMUSG00000083661 B4galt5 A530013C23Rik Gm14321 ENSMUSG00000092849
Adnp Sall4 ENSMUSG00000080415 Pfdn4 Gm16796 Gm14273 Aurka Cstf1 ENSMUSG00000087382 ENSMUSG00000086114 Npepl1 ENSMUSG00000098467 Gnasas1 ENSMUSG00000098342 ENSMUSG00000098535 ENSMUSG00000078872 Gm14403 Zfp972 Gm17180 Osbpl2 Adrm1 Lama5 Mrgbp Helz2 Zgpat
Arfrp1 Dnajc5 Gm23592 Tpd52 Gm16337 Gm6236 Impa1 Snx16 Ca13 Gm43834 ENSMUSG00000102699 Armc1 ENSMUSG00000082766 ENSMUSG00000048106 Gm43525 Gm43672 Tbl1xr1 Mir551b Gm15462 Gpr160 Pik3ca Ttc14 ENSMUSG00000098254 ENSMUSG00000064834 Mccc1
Mccc1os Anxa5 1810062G17Rik Mir7009 Cetn4 Bbs12 Gm43439 Gm42920 Gm7815 1700017G19Rik Larp1b Slc7a11 ENSMUSG00000102895 Gm5103 Naa15 5031434O11Rik Gm38200 Mgst2 Foxo1 Mab21l1 Rnf13 Siah2 4930593A02Rik Gpr87 P2ry13
Gm43589 Gm37771 Aadacl2fm3 Miso1 Slc33a1 Ssr3 ENSMUSG00000048916 Tiparp Gm37776 ENSMUSG00000065330 Ccnl1 Gm37305 Gfm1 Lxn Rarres1 Il12a Gm7270 1110032F04Rik Gm17641 Arl14 Zbbx Serpini1 Gm25846 Gm37685 Gm43326
Gm37973 Tmem144 Gucy1a1 Map9 Plrg1 Mnd1 Fhdc1 Fbxw7 Gm37726 Gatb ENSMUSG00000085527 Gm37493 Lrba Gm23850 Gm24472 Kirrel1 Cd5l Etv3l Arhgef11 ENSMUSG00000093230 Prcc Gm19439 Gpatch4 1700113A16Rik ENSMUSG00000097280
Slc25a44 Mir7011 Syt11 Msto1 Fdps Muc1 Mir92b Gm15417 Cks1b Shc1 Kcnn3 Adar Chrnb2 Ube2q1 4632404H12Rik Il6ra Gm42809 Gm24046 ENSMUSG00000105082 Hax1 Gm19710 Ubap2l Gm53012 Jtb Ints3
S100a3 Prr9 Tdrkh ENSMUSG00000097515 Gm42463 Snx27 ENSMUSG00000105522 ENSMUSG00000084058 Pogz Psmd4 Tnfaip8l2 Ensa Aph1a Vps45 Otud7b Fcgr1 ENSMUSG00000097299 ENSMUSG00000097539 ENSMUSG00000094812 Lix1l Acp6 Hmgcs2 Tent5c ENSMUSG00000106227 Mab21l3
Slc22a15 Gm42679 Nras Olfml3 Gm43065 ENSMUSG00000083630 Rsbn1 Gm42699 ENSMUSG00000104973 Gm29561 Gm29572 Gm42659 Capza1 ENSMUSG00000105355 Cttnbp2nl Gm43329 I830077J02Rik Wdr77 Atp5pb Gm42890 Chil5 Gm43709 Lrif1 Lamtor5 Alx3
ENSMUSG00000106426 ENSMUSG00000087357 Cyb561d1 Mybphl Sars1 Tmem167b Wdr47 Prpf38b Henmt1 Vav3 Gm19147 Slc30a7 Gpr88 Gm26358 Slc35a3 Agl Gm43607 F3 Gm43823 Arhgap29 Dnttip2 Bcar3 Pde5a Arln 4933405D12Rik
Myoz2 Ndst3 ENSMUSG00000087726 Gm43006 Gm43652 Pla2g12a Col25a1 Gm43210 Gm43522 ENSMUSG00000104579 ENSMUSG00000106095 ENSMUSG00000104859 ENSMUSG00000106268 Papss1 Gm22322 Gm30484 Mir1895 Bdh2 Cisd2 Gm43430 Ddit4l Mir6380 Dapp1 Gm43724 Rap1gds1
Kyat3 Gtf2b Gm38006 Gm24728 Gm43446 Selenof Hs2st1 Znhit6 2410004B18Rik Gm10287 Gm40182 Msh4 Acadm Lrriq3 Fpgt Gm42886 Zranb2 ENSMUSG00000105834 1810013D15Rik Ankrd13c Depdc1a Wls Gm22781 Tox 8430436N08Rik
Gm11794 Rab2a Gm12920 Gem ENSMUSG00000086068 Osgin2 Gm11852 Ccnc Usp45 Fbxl4 ENSMUSG00000082876 Map3k7 Casp8ap2 Spaca1 Rigi Smu1 B4galt1 Bag1 Chmp5 Nol6 Kif24 Nudt2 Spata31f3 Dnajb5 Vcp
Pigo ENSMUSG00000087142 Gba2 Rgp1 Fam221b Tmem8b Hrct1 Reck Exosc3 Aldh1b1 Xpa Hemgn Tbc1d2 Gm12425 Anks6 Nipsnap3b Abca1 Slc44a1 Fktn Tmem38b Zfp462 Klf4 Tmem245 Pakap Musk
Zkscan16 Gng10 Gm12596 Snx30 Mup6 Hdhd3 Zfp618 Tex48 Gm11751 Tle1 C630043F03Rik Snapc3 Bnc2 Haus6 Plin2 Gm49890 Gm49891 Gm12602 ENSMUSG00000107513 Plaa ENSMUSG00000052767 ENSMUSG00000085835 Hook1 9530080O11Rik Cyp2j7-ps2
ENSMUSG00000048747 Gm12684 Alg6 Gm12798 Dnajc6 Dnai4 Ttc4 Cyb5rl Mrpl37 ENSMUSG00000085549 Czib Cpt2 4930407G08Rik Zyg11a Zyg11b ENSMUSG00000083783 Kti12 Calr4 Rnf11 Gm12808 Elavl4 Cmpk1 Gm24045 Stil Mknk1
Faah Nsun4 Lrrc41 Uqcrh Rad54l Mutyh Toe1 Hectd3 ENSMUSG00000094405 Eri3 Slc6a9 Gm12853 P3h1 AU022252 Gm12955 Foxj3 Frg2f1 Hivep3 Ctps1 Exo5 Smap2 Trit1 Macf1 Akirin1 Yrdc
1110065P20Rik Maneal Gm25323 Gm25604 Zmym1 Zscan20 Zfp362 Rnf19b 1700086P04Rik Gm15906 Yars1 S100pbp ENSMUSG00000087575 Sync ENSMUSG00000082468 Zbtb8b Hdac1 Iqcc Kpna6 Khdrbs1 Gm12967 Zcchc17 Snrnp40 Gm22660 Ptpru
Epb41 ENSMUSG00000070717 Gm37711 Taf12 ENSMUSG00000080615 Phactr4 Xkr8 Rpa2 Stx12 Gm13033 Ahdc1 Wasf2 Gpr3 Slc9a1 Mir5122 Tent5b Kdf1 Gpatch3 Gpn2 Gm22523 Dhdds Zfp593 Extl1 Stmn1 ENSMUSG00000092812
Mtfr1l Syf2 Clic4 ENSMUSG00000087270 ENSMUSG00000088179 Eloa ENSMUSG00000089199 Rap1gap Ece1 Sh2d5 Fam43b Pla2g2d Otud3 Ubr4 Padi6 Atp13a2 Cplane2 Zbtb17 Gm13062 Dhrs3 Miip Fv1 Fbxo44 Ubiad1 Gm23318
Masp2 Kif1b Rbp7 Tmem201 Gm16188 Spsb1 Gm13091 Phf13 BC039966 Tprg1l Ttc34 Fndc10 Ube2j2 9430015G10Rik Rnf223 Pex1 Rbm48 Gatad1 Krit1 Ankib1 Mterf1a Mterf1b Sri Gm42685 Gm42686
Elapor2 Gm15734 ENSMUSG00000104941 Speer4e2 Gm17019 Gm52805 Cd36 Ptpn12 Gm43215 Napepld Slc26a5 Pus7 Snhg26 Fastk Asb10 Smarcd3 Rheb Prkag2 2900005J15Rik Kmt2c Actr3b ENSMUSG00000105422 Rnf32 Tyms Hadha
Hadhb Preb Gm9924 Zfp513 Nrbp1 Gm9970 Zfp512 Gm43659 ENSMUSG00000106950 Gm43811 Gm43312 Gm43852 Spon2 Uvssa Fam53a ENSMUSG00000097271 Tmem129 Tacc3 Letm1 Nicol1 Nat8l Rnf4 Sh3bp2 Gm42867 ENSMUSG00000085166
Nop14 Grk4 Tbc1d14 Stx18 Hs3st1 Cpeb2 Gm43021 Cc2d2a Gm42555 Cd38 Gm16015 Gm43184 Gm43183 ENSMUSG00000105224 Qdpr Med28 Lcorl Kcnip4 Gm43606 8030423F21Rik Sepsecs Smim20 ENSMUSG00000106808 Rbpj Gm15820
Tbc1d1 ENSMUSG00000083435 Gm43837 Gm3716 Gm42565 Tlr1 Tlr6 Wdr19 Lias Rpl9 Gm42725 Gm26725 Nsun7 Atp10d Gm43717 Ociad1 Gm42733 ENSMUSG00000107272 1700019F05Rik Usp46 ENSMUSG00000106735 Gm42803 Mir7025 ENSMUSG00000106704 ENSMUSG00000088210
Hopx Gm19060 Gm43594 Adgrl3 ENSMUSG00000106282 Uba6 Ythdc1 Csn3 ENSMUSG00000055961 Grsf1 Gm15682 Cox18 Gm9958 Mthfd2l ENSMUSG00000107337 G3bp2 Uso1 Nup54 Scarb2 Cnot6l Gm24623 Gm43147 Gm33370 Bmp2k Gm9484
Gm8041 Cfap299 Hnrnpdl Gm19620 Hpse ENSMUSG00000104684 ENSMUSG00000097877 Thoc2l Gbp8 Gbp4 Gm43302 Gbp6 Gbp11 Gm26519 Rps15a-ps5 Gm17304 4930428O21Rik Gm43592 Rps19-ps8 Ccdc18 ENSMUSG00000105188 Dgkq Idua Fgfrl1 ENSMUSG00000094409
Zfp605 Golga3 ENSMUSG00000086247 Fbrsl1 Gm42596 Tpst2 Srrd Hps4 Lhfpl7 Tmem119 Coro1c Myo1h Kctd10 Ube3b Fam222a Tchp 2210016L21Rik Mlec Dynll1 ENSMUSG00000086368 Triap1 Gatc Prkab1 Wsb2 Fbxo21
ENSMUSG00000088085 Tesc Gm42545 Spring1 Rnft2 Gm42656 Aldh2 Gm42879 Gm43571 Sh2b3 Cux2 Ppp1cc Gm15842 P2rx7 P2rx4 Rnf34 Cfap251 Mlxip Gm42907 Diablo Gm42651 Zcchc8 Denr Gm43661 Pitpnm2
Mphosph9 Mtrfr Ncor2 Ubc Gm10382 ENSMUSG00000104980 Fzd10os Fzd10 Sfswap ENSMUSG00000104873 Zfp11 Tpst1 Tmem248 Gm6598 ENSMUSG00000106172 Gtf2ird2 Lat2 Limk1 Bud23 Dnajc30 Tbl2 Fzd9 ENSMUSG00000106913 Nsun5 Gm42731
Hip1 Styxl1 Mdh2 ENSMUSG00000088188 Orai2 Fis1 ENSMUSG00000098131 Vgf Muc3a Irs3 Agfg2 Spacdr Zscan21 ENSMUSG00000089783 Gm43645 Lamtor4 ENSMUSG00000092916 A430033K04Rik ENSMUSG00000106127 Adap1 Gpr146 Chlsn Zfand2a Ints1 Chst12
Brat1 Gm43556 Zfp12 ENSMUSG00000045345 Usp42 Aimp2 ENSMUSG00000079109 Tmem130 Trrap Ptcd1 Cpsf4 Zkscan5 Rasl11a Lnx2 Polr1d Plut D5Ertd605e Pan3 Gm43460 4930505K14Rik Uspl1 Mm2pr Gm43332 Hsph1 Brca2
Gm43597 ENSMUSG00000106759 Rfc3 ENSMUSG00000106734 Bet1 Gm44432 Peg10 Slc25a13 ENSMUSG00000093675 C1galt1 Rnps1-ps Mios ENSMUSG00000089890 Phf14 Thsd7a Tmem106b Tmem168 Gm43990 ENSMUSG00000099244 Fam3c Slc13a1 Ndufa5 Asb15 Gm42548 Hilpda
Gm17172 Tnpo3 Tspan33 Smkr-ps Mir29b-1 Mir29a Gm27019 Gm6117 Gm13848 Gm43154 Exoc4 Gm43164 Gm13853 ENSMUSG00000087613 Tmem140 Stmp1 Creb3l2 ENSMUSG00000107026 Zc3hav1l Ift56 Parp12 4930599N23Rik Agk Gm49885 Trbv13-3
Trbv15 Trbv17 Trbv20 ENSMUSG00000103042 ENSMUSG00000104513 ENSMUSG00000076490 Trbc2 Kel Tcaf3 Or2a12 Gm15550 Ezh2 Gm44141 Rny3 Zfp786 Zfp746 Zfp775 Gimap4 Gm24348 Gpnmb ENSMUSG00000107758 ENSMUSG00000107916 Gsdme Cycs 5430402O13Rik
Gm44054 ENSMUSG00000094527 Wipf3 Fkbp14 Znrf2 Nod1 Ggct Vmn1r5 Vmn1r6 Vmn1r8 Nap1l5 Hpgds Tnip3 Gm44052 ENSMUSG00000107799 Il12rb2 Igkv1-110 Igkc Gm44321 Gm44174 Reep1 ENSMUSG00000108371 Atoh8 Usp39 Vamp5
Ggcx Mat2a Tgoln1 Dnah6 ENSMUSG00000107440 Gcfc2 Gm32591 Loxl3 Dok1 Aup1 Htra2 ENSMUSG00000079511 Ccdc142 Mob1a Gm21284 Paip2b Gm33024 Gm44127 Sfxn5 Add2 Pcyox1 Tia1 ENSMUSG00000101655 Mxd1 Anxa4
Rab43 Cnbp ENSMUSG00000107798 ENSMUSG00000108227 Rpn1 Mgll ENSMUSG00000097730 Abtb1 Tpra1 Slc41a3 Xpc ENSMUSG00000108574 Nr2c2 ENSMUSG00000088595 Kbtbd8 ENSMUSG00000085413 Suclg2 Tmf1 Mitf ENSMUSG00000107614 Gm18422 Gm44295 Gm44441 Gm44101 Arl8b
ENSMUSG00000107751 Ogg1 Gm15492 Rpusd3 Brk1 Gm44199 Raf1 ENSMUSG00000107994 Mbd4 Ift122 Gm43926 Gm9946 Gm29509 Ankrd26 Fbxl14 Erc1 Wnk1 Ccdc77 Hdhd5 Atp6v1e1 Gm44014 Gm43934 Klrg1 Grcc10 Rnu7
Zfp384 Chd4 Mir7045 Gapdh Cd27 ENSMUSG00000102771 Gm45869 Gm29788 Ccnd2 Cracr2a Gm21893 Tulp3 Gm26770 Fkbp4 Gm10069 Klrb1b Gm44511 Clec2d Clec12a Clec1a Klra7 Tas2r125 H4c16 Gm43969 Wbp11
Gm44069 ENSMUSG00000107734 ENSMUSG00000107679 Gm43940 ENSMUSG00000108229 Plekha5 Aebp2 Slco1c1 Recql Spx Ldhb C2cd5 ENSMUSG00000072677 Sox5os3 Bcat1 Etfrf1 Dnai7 Bhlhe41 Sspn ENSMUSG00000108161 Fgfr1op2 4930479D17Rik Mrps35 Tmtc1 4930528G23Rik
Ipo8 2610017A05Rik ENSMUSG00000081335 Myadm Gm44151 Tmc4 Tsen34 Mboat7 Gm15873 Tmem150b Kmt5c Gm24537 Tmem238 Zfp628 Zfp579 Zfp784 Rasl2-9 Zfp444 Gm45069 Gm16306 Smim17 Peg3 Usp29 ENSMUSG00000098657 Zfp773
Zfp772 ENSMUSG00000098900 ENSMUSG00000110105 Zik1 Vmn1r87 Kptn Dhx34 Ap2s1 Slc1a5 Prkd2 Calm3 Ceacam13 Gm44561 Pglyrp1 Irf2bp1 Qpctl Snrpd2 Opa3 Rtn2 ENSMUSG00000097266 Ercc1 Polr1g Exoc3l2 Trappc6a Bloc1s3
Nkpd1 Clptm1 Tomm40 Nectin2 Bcl3 Gm44659 Vmn1r177 ENSMUSG00000118444 ENSMUSG00000118477 ENSMUSG00000088354 Smg9 Zfp428 Tmsb10b Rabac1 Zfp574 Prr19 Dmac2 Tgfb1 Hnrnpul1 Gm45226 Rab4b Sptbn4 Sertad1 Zfp626 Zfp607a
Zfp974 Zfp850 Fcgbpl1 Sycn Pak4 Gm44617 Rinl Gm44702 Spred3 Spint2 Zfp420 Zfp260 ENSMUSG00000109049 Lrfn3 Hspb6 Proser3 Mir9769 Psenen U2af1l4 Gm49396 Rbm42 Usf2 ENSMUSG00000097750 Scn1b Scgb1b1-ps
ENSMUSG00000108737 Gm12756 Cebpg ENSMUSG00000108333 Dpy19l3 Ccne1 Plekhf1 ENSMUSG00000046372 Zfp788 Zfp975 Klk14 Gm44945 1700028J19Rik 2410002F23Rik Gm28496 Gm45124 Josd2 Emc10 Garin5a Pold1 Myh14 Atf5 ENSMUSG00000074141 Nup62 Ap2a1
ENSMUSG00000109111 Gm15545 Rpl13a Dkkl1 Cd37 Hrc Snrnp70 Gys1 Ruvbl2 Ftl1 ENSMUSG00000110350 Bcat2 Rasip1 Sack1e ENSMUSG00000003271 Lmtk3 ENSMUSG00000109673 Kcnc1 ENSMUSG00000109624 Gm14377 Zdhhc13 Csrp3 E2f8 Gm2788 Herc2
Gm34121 Ube3a Mtmr10 Gm45212 Tjp1 Tars3 Gm45213 Gm44753 Lysmd4 1700112J16Rik ENSMUSG00000109329 Synm Gm45102 Gm44666 Gm44888 Nr2f2 Mctp2 Gm30075 Gm44553 Gm44686 Chd2 Gm44734 ENSMUSG00000069196 Gm26646 Zfp710
Gm45206 Hddc3 Blm Crtc3 Gm44899 Ndufs6b Rps17 Gm45845 Bnc1 ENSMUSG00000052779 ENSMUSG00000030636 Gm10610 Stard5 Gm16638 Gm44827 Arnt2 Gm44928 Tmem135 Gm44995 Hikeshi Eed E230029C05Rik Gm44861 Sytl2 Crebzf
Ccdc90b Rab30 ENSMUSG00000074024 ENSMUSG00000109268 Gm15501 Nars2 Usp35 Kctd21 Alg8 Rsf1 Aamdc Clns1a Rsf1os2 ENSMUSG00000097749 Tsku Thap12 ENSMUSG00000086477 Gm33882 Gm45185 Gdpd5 ENSMUSG00000097974 Neu3 Rnf169 Pold3 P4ha3
Ppme1 C2cd3 P2ry2 Arap1 ENSMUSG00000110239 Gm45837 ENSMUSG00000110195 Art2a Clpb Gm45399 Or52k2 Or51d1 Gm24210 ENSMUSG00000094572 Or51v14 Or51a10 Or52d1 Trim12a Gm15133 Or52u1 Or52p1 Or56a5 Rrp8 Eif3f Gm44864
Tmem9b 4930431P19Rik Gm45819 Gm45515 Sbf2 Adm Rnf141 Lyve1 Eif4g2 Zbed5-ps Dkk3 Bmal1 Gm45355 Gm15994 Btbd10 Nucb2 ENSMUSG00000108303 Xylt1 Gm45155 Vps35l Eef2k Igsf6 Gm44986 Dctn5 ENSMUSG00000108452
Il21r Gm24596 Coro1a Taok2 Gm23445 Sez6l2 Asphd1 ENSMUSG00000000486 Zfp747l1 Zfp764l1 Zfp689 B130055M24Rik Phkg2 Gm28198 Gm44759 Zfp629 ENSMUSG00000108381 Rusf1 ENSMUSG00000108608 Wdr11 Gm44647 Htra1 2310057M21Rik Acadsb Ikzf5
Hmx2 Chst15 Gm10584 Gm16764 Fam53b Gm45501 Edrf1 Uros Bccip D7Ertd443e Gm45499 Ppp2r2d Mapk1ip1 Bnip3 Pwwp2b Or12j2 Or13a27 ENSMUSG00000110257 ENSMUSG00000110169 Or13a20 Or13a26 Gm45785 Sirt3 Psmd13 Nlrp6
Ifitm1 ENSMUSG00000110355 Rnh1 Tmem80 Deaf1 Cd151 Gm10575 ENSMUSG00000109936 Ctsd Lsp1 Igf2 Tnfrsf23 Pex11g Mcoln1 Timm44 Gm45118 Zfp958 Gm7461 Gm6410 Efnb2 ENSMUSG00000040467 Abhd13 Gm44786 ENSMUSG00000109291 Gm44714
ENSMUSG00000085573 Cars2 Arhgef7 Tex29 Gm15875 Mcf2l Gm15349 Tfdp1 Cdc16 Upf3a Champ1 Erich1 ENSMUSG00000074461 Cln8 Gm16350 Agpat5 Defb40 Ckap2 Vps36 Polb Gpat4 ENSMUSG00000103925 Adam9 Tm2d2 Gm16933
Plekha2 ENSMUSG00000110148 Gm39147 Kcnu1 Zfp703 Erlin2 Brf2 ENSMUSG00000109953 4933433F19Rik Mak16 Pofut3 Wrn Tex15 Gtf2e2 ENSMUSG00000049476 Gm9951 Gm29243 Gm45349 ENSMUSG00000110015 ENSMUSG00000109880 Tnks Gm45625 Eri1 Gm45566 Gm38414
Gm35520 Lonrf1 Gm45398 Vps37a Cnot7 Adam24 Frg1 Snx25 Gm8575 Rwdd4a Trappc11 Vegfc Spcs3 Sap30 2500002B13Rik Hmgb2 Clcn3 Nek1 Gm45461 Cpe Klhl2 ENSMUSG00000064905 Naf1 ENSMUSG00000087266 Csgalnact1
Zfp781a ENSMUSG00000110514 Gm10033 Gm25661 Gmip Ndufa13 Tssk6 Yjefn3 Gatad2a Nr2c2ap Borcs8 Rfxank ENSMUSG00000079033 Upf1 Crtc1 Kxd1 ENSMUSG00000080058 Mpv17l2 Arrdc2 Ccdc124 Slc5a5 Use1 Ankle1 Bst2 Jak3
Zfp882 Cyp4f18 Or2z8 Klf2 Eps15l1 Gm45779 Cherp Large1 Gm9644 Gapdhrt2 ENSMUSG00000099012 Nr3c2 Gm9725 Noazfp Tbc1d9 ENSMUSG00000074228 Elmod2 Gm5910 Adgre5 Prkaca Il27ra Gm26887 Zswim4 Gadd45gip1 Rad23a
Mir7069 Rnaseh2a ENSMUSG00000118643 Dhps Wdr83 Wdr83os Gpt2 ENSMUSG00000106513 N4bp1 ENSMUSG00000098434 Gm2716 Heatr3 ENSMUSG00000055968 Mir7071 Brd7 Mir8110 Gm45640 Gm45290 Gm45873 Ciapin1 Coq9 Dok4 Kifc3 Gm31224 Cnot1
ENSMUSG00000110661 Gm45422 Cmtm3 E2f4 Ripor1 Carmil2 Dpep2 Slc7a6os Prmt7 Zfp90 Sntb2 Terf2 Mir7075 Dhodh Zfp821 Phlpp2 Gm17344 Aars1 Glg1 Rfwd3 Gm22827 ENSMUSG00000088428 Gm5357 Cdyl2 Cmc2
Cenpn Cmip Sdr42e1 Mlycd Mbtps1 Taf1c Usp10 ENSMUSG00000092329 Cox4i1 Emc8 Gm27021 Irf8 Klhdc4 ENSMUSG00000077421 Mir7237 Gm26497 Ankrd11 Chmp1a Spata33 Cdk10 Spata2l ENSMUSG00000097637 Gm38092 Nup133 Gm45890
Galnt2 ENSMUSG00000089745 Capn9 2310022B05Rik Coa6 Tarbp1 ENSMUSG00000110562 Aasdhppt Casp1 Mmp20 Gm47035 ENSMUSG00000111810 Gm47565 Cwc15 Kdm4d Gm47090 ENSMUSG00000082564 Izumo1r Slc36a4 Ubtfl1 Or7s1-ps1 Ppan Gm24067 Tyk2 Qtrt1
Gm16853 Tmed1 Ccdc159 Tmem205 Epor Ecsit Pigyl Zfp810 Gm17545 Bbs9 Ncapd3 Gm48901 Zbtb44 Aplp2 4930517E14Rik ENSMUSG00000106368 Fli1 Gm27163 ENSMUSG00000053889 Cdon Gm25630 Hyls1 Pate2 ENSMUSG00000086984 ENSMUSG00000094676
Fez1 Pknox2 ENSMUSG00000059252 Or8b1 Vwa5a Gramd1b Hspa8 Gm47931 Tlcd5 A030010E16Rik Thy1 Usp2 ENSMUSG00000111415 Gm20444 Dpagt1 Vps11 Cenatac ENSMUSG00000060380 Tmem25 Gm48702 Kmt2a ENSMUSG00000110773 Mpzl2 Il10ra Pcsk7
Rnf214 Sidt2 A830035O19Rik Gm47197 Gm5617 Rbm7 Layn Gm32742 Pou2af1 Pou2af2 Arhgap20 Poglut3 Npat Atm Acat1 Rab39a Chrna5 Fbxo22 Rcn2 Tspan3 Peak1 Snx33 Imp3 Edc3 Ubl7
Pml Neo1 Bbs4 Myo9a Senp8 9230112J17Rik Lrrc49 Uaca ENSMUSG00000111180 4933433G08Rik Mir5133 ENSMUSG00000111232 Fem1b Gm48193 ENSMUSG00000094201 Map2k5 Gm2553 Gm16073 Ciao2a Gm23428 Aph1c Gm17098 Rps27l Tpm1 Rora
Ice2 ENSMUSG00000086399 B230323A14Rik Bnip2 Sltm Adam10 ENSMUSG00000096160 Gm27220 Gm18821 Gm37023 ENSMUSG00000077821 Gm19353 Gm27255 Prtg Gm44503 Dnaaf4 ENSMUSG00000096559 Ccpg1 Pigb Pigbos1 Rab27a ENSMUSG00000095631 Atosa Gnb5 Scg3
Hmgcll1 Gm26903 ENSMUSG00000099094 Fbxo9 Cilk1 LOC118567730 Cgas Eef1a1 Gm47430 Gm47497 Cox7a2 Filip1 Htr1b Gm37837 Gm27249 Gm48832 Tpbg Gm47604 Syncrip ENSMUSG00000094179 ENSMUSG00000094263 Snhg5 Bcl2a1b Gm29094 Gm24200
Dipk2a Gm47168 Chst2 Gm37805 Gm28085 Atp1b3 Gm50488 Rnf7 C430002N11Rik ENSMUSG00000062933 ENSMUSG00000085541 Nmnat3 Copb2 ENSMUSG00000051074 Gm37637 Gm37953 Topbp1 Gm29600 Gm38032 Tmem108 Gm29154 Nphp3 Gm33054 Pik3r4 Alas1
Gm33564 ENSMUSG00000118396 Iqcf6 ENSMUSG00000088317 Tex264 Gm17041 Rbm6 Gm23856 Gmppb Apeh Impdh2 Mir425 Ndufaf3 ENSMUSG00000092915 ENSMUSG00000103103 Mir191 Dalrd3 Gm49209 ENSMUSG00000095798 Slc26a6 Pfkfb4 Gm38004 Ptpn23 Klhl18 Setd2
Rp31-ps19 Fbxl2 ENSMUSG00000111398 Tgfbr2 ENSMUSG00000094677 Eomes Plcd1 Dlec1 Oxsr1 Myd88 Acaa1a Slc25a38 Trak1 Vipr1 Ss18l2 Higd1a ENSMUSG00000111079 Gm39465 Gm47122 Gm47126 Gm47133 Gm47134 1110059G10Rik Kif15 Tmem42
Gm9856 Gm49323 ENSMUSG00000110834 Nlrp4g Gm14380 Flicr Foxp3 Syp Wdr45 Gm45208 Pim2 Pqbp1 Timm17b Ebp Xk Rpgr Gm14493 Gm14512 Bcor Gpr34 Dusp21 Jade3 Uba1 Usp11 ENSMUSG00000092838
Timp1 Cfp Elk1 Zfp300 Wdr44 Dock11 Pgrmc1 Slc25a5 Ube2a Rpl39 Rhox7a Rhox7b Tmem255a Thoc2 Xiap Aifm1 Zfp280c Enox2 Firre ENSMUSG00000086173 ENSMUSG00000080321 Slc9a6 Htatsf1 Vgll1 Rbmx
Gm7327 ENSMUSG00000082202 Ids Tmem185a Mtm1 Mtmr1 ENSMUSG00000083411 Cetn2 Nsdhl Gm8501 Gm23615 Pdzd4 L1cam Naa10 Mecp2 Emd Mir7091 Gdi1 ENSMUSG00000015290 Slc10a3 Pwwp4c Gm15367 Gm25520 Las1l Med12
Taf1 Ercc6l Hdac8 Ftx ENSMUSG00000099126 Rlim Magt1 Fndc3c1 ENSMUSG00000080380 Gpr174 Gm14835 ENSMUSG00000093916 ENSMUSG00000083210 Apool Mir361 Chm ENSMUSG00000087983 Gm14983 Diaph2 Tspan6 Armcx4 B230119M05Rik ENSMUSG00000102207 Zmat1 Nxf7
Gprasp1 Armcx5 Glra4 Gm23199 Psmd10 Atg4a Tmem164 Rtl4 Vcf2 Fgd1 ENSMUSG00000083379 Tspyl2 Gpr143 Rragb Sat1 ENSMUSG00000085711 ENSMUSG00000081222 Bclaf3 ENSMUSG00000087505 Cdkl5 Rbbp7 Gm15207 Siah1b Piga Ofd1
Trappc2 Gm15726 Kdm5d
